protein adenylylation
Dictyostelium discoideum, Gene Ontology annotations

The addition of an adenylyl group (adenosine 5'-monophosphate; AMP) to a protein amino acid.

Identifier: GO:0018117
Synonyms: protein adenylation; protein amino acid adenylylation; protein AMPylation
Parent terms: is a protein nucleotidylation
Aspect: biological process
Evidence codes: IBA biological aspect of ancestor

Genes annotated directly (1):
- DDB_G0269484 (hypothetical protein): involved in, IBA
